GO term: negative regulation of intrinsic apoptotic signaling pathway in response to DNA damage by p53 class mediator
Species: Mus musculus
Database: Gene Ontology annotations
Description: Any process that stops, prevents or reduces the frequency, rate or extent of intrinsic apoptotic signaling pathway in response to DNA damage by p53 class mediator.
Identifier: GO:1902166
Synonyms: down regulation of intrinsic apoptotic signaling pathway in response to DNA damage by p53 class mediator; down-regulation of intrinsic apoptotic signaling pathway in response to DNA damage by p53 class mediator; downregulation of intrinsic apoptotic signaling pathway in response to DNA damage by p53 class mediator
Parent terms: is a regulation of intrinsic apoptotic signaling pathway in response to DNA damage by p53 class mediator; is a negative regulation of intrinsic apoptotic signaling pathway in response to DNA damage; is a negative regulation of intrinsic apoptotic signaling pathway by p53 class mediator
Regulates: negatively regulates intrinsic apoptotic signaling pathway in response to DNA damage by p53 class mediator
Aspect: biological process
Evidence codes: IBA biological aspect of ancestor; IDA direct assay; IEA electronic annotation; IMP mutant phenotype; ISO sequence orthology; ISS sequence or structural similarity

Genes annotated directly (12):
- Atad5 (ATPase family, AAA domain containing 5): involved in, IMP PMID:15983387
- Bcl2l12 (BCL2 like 12): acts upstream of or within, IDA PMID:20837658
- Cd44 (CD44 antigen): involved in, IMP PMID:17045821; ISO
- Cd74 (CD74 antigen (invariant polypeptide of major histocompatibility complex, class II antigen-associated)): involved in, IMP PMID:17045821; IBA; IEA; ISO
- Ell3 (elongation factor RNA polymerase II-like 3): acts upstream of or within, IMP (negatively regulates intrinsic apoptotic signaling pathway in response to DNA damage by p53 class mediator) PMID:22768269
- Kdm1a (lysine (K)-specific demethylase 1A): involved in, IEA; ISO
- Marchf7 (membrane associated ring-CH-type finger 7): involved in, ISS; IEA; ISO
- Mif (macrophage migration inhibitory factor (glycosylation-inhibiting factor)): involved in, IEA; ISO
- Muc1 (mucin 1, transmembrane): involved in, ISO
- Sirt1 (sirtuin 1): involved in, IMP PMID:11672522
- Triap1 (TP53 regulated inhibitor of apoptosis 1): involved in, ISS; IEA; ISO
- Zfp385a (zinc finger protein 385A): involved in, ISS; ISO
